microRNA set: ARL6IP4
Species: Homo sapiens
Database: miEAA, NPInter mature

microRNAs (16):
hsa-miR-139-3p, hsa-miR-151a-3p, hsa-miR-151b, hsa-miR-186-3p, hsa-miR-221-3p, hsa-miR-28-3p, hsa-miR-3139, hsa-miR-3142, hsa-miR-3186-3p, hsa-miR-324-3p, hsa-miR-34b-3p, hsa-miR-423-5p, hsa-miR-449c-3p, hsa-miR-665, hsa-miR-7-2-3p, hsa-miR-708-3p
